Organism: Mus musculus
Source: MSigDB 2026.2.Mm, GO biological process

Members (755):
Aars2, Abcc1, Abhd17a, Abhd8, Acod1, Adam10, Adam17, Adam8, Adcy7, Adora2b, Adora3, Ager, Agt, Aif1, Aim2, Akirin1, Akirin2, Akt1, Akt2, Alox5ap, Alpk1, Ankrd17, Ano6, Aoc3, Ap1g1,
Ap3b1, Apoh, App, Appl1, Appl2, Arf6, Armh3, Arrb2, Artn, Atat1, Aurkb, Banf1, Bcl10, Bdnf, Becn1, Bid, Bmp6, Bmpr2, Bpifb1, Braf, Brcc3, Brcc3dc, Btk, C1qbp, C1qtnf4,
C2cd4a, C2cd4b, C3, C3ar1, C5ar1, Cactin, Cadm1, Calr, Camk1d, Camk2n1, Camp, Card9, Casp1, Casp12, Casp3, Casp4, Casp6, Casp8, Casr, Cav1, Ccdc134, Ccdc92, Ccl1, Ccl19, Ccl2,
Ccl21a, Ccl21b, Ccl24, Ccl26, Ccl27a, Ccl3, Ccl5, Ccl7, Ccn4, Ccr1, Ccr1l1, Ccr2, Ccr4, Ccr5, Ccr6, Ccr7, Cd14, Cd160, Cd180, Cd226, Cd24a, Cd274, Cd28, Cd300a, Cd300ld3,
Cd300lf, Cd36, Cd47, Cd74, Cd81, Cd86, Cdh13, Cebpa, Cebpb, Cfp, Cgas, Chuk, Clec16a, Clec4e, Clec4n, Clec7a, Clnk, Clock, Clpb, Cmklr1, Cmtm7, Cnr1, Cntf, Cpb2, Cpt1a,
Cptp, Creb3, Crtam, Csf1, Csf1r, Csnk1a1, Ctsc, Ctss, Cttn, Cul5, Cx3cl1, Cx3cr1, Cxcl10, Cxcl12, Cxcl13, Cxcl14, Cxcl17, Cxcr2, Cxcr3, Cxcr4, Cyba, Dab2ip, Dapk2, Ddt, Ddx39a,
Ddx3x, Ddx41, Ddx56, Ddx60, Defb25, Dhx33, Dhx35, Dhx58, Dhx9, Dnm1l, Dpp4, Dpp8, Dpp9, Dscam, Duox1, Dysf, Ecsit, Edn1, Edn2, Edn3, Ednra, Egfr, Eif2ak2, Elp6, Emilin1,
Emilin2, Enpp3, Epg5, Erbin, Ereg, Esr1, Ets1, F2rl1, F3, F7, Fabp4, Fadd, Fam118b, Fam120a, Fbxl2, Fcer1a, Fcer1g, Fcgr1, Fcgr3, Fcna, Fcnb, Fem1a, Fem1al, Ffar2, Ffar3,
Fgf10, Fgf16, Fgf18, Fgf2, Fgfr1, Fkbp1b, Flna, Fn1, Fosl1, Fpr2, Frk, Gas6, Gbp2, Gbp2b, Gbp3, Gbp5, Gbp7, Gdi1, Gfi1, Gimap3, Gimap5, Gkn2, Gm12610, Gm45837, Gm5849,
Gm6377, Gna14, Gnas, Gpatch3, Gpr108, Gpr4, Gps2, Gpsm3, Gramd4, Grn, Gsdmd, Gusb, Gzmk, H2-M3, H60b, Havcr2, Hc, Hcfc2, Hdac6, Herc6, Hexim1, Hmgb1, Hmgb2, Hpx, Hrg,
Hsp90aa1, Hsp90b1, Hspa1a, Hspa1b, Hspa8, Hspb1, Hspd1, Htr2a, Hyal2, Ido1, Ifi203, Ifi204, Ifi205, Ifi206, Ifi207, Ifi208, Ifi209, Ifi211, Ifi213, Ifi214, Ifi35, Ifih1, Ifng, Igf1r, Ighe,
Ighg1, Ighg2b, Ighg2c, Ighg3, Igtp, Ikbip, Ikbke, Il12a, Il12b, Il13, Il16, Il17a, Il17f, Il17ra, Il17rb, Il18, Il18rap, Il1b, Il1rl1, Il21, Il23a, Il33, Il34, Il4, Il6,
Inava, Ipo5, Irak1, Irak2, Irak3, Irak4, Irf1, Irf2, Irf3, Irf4, Irf5, Irf7, Irgm1, Irgm2, Itch, Itga2, Kars1, Kat2a, Kat5, Kcnj8, Kcnk13, Kcnk6, Kcnn4, Kdr, Klk7,
Klrb1c, Klrd1, Klre1, Klri1, Klri2, Klrk1, Lacc1, Lag3, Lamp1, Lamp2, Lats1, Lats2, Lbp, Ldlr, Letmd1, Lgals1, Lgals2, Lgals9, Lgmn, Lgr4, Lilra5, Lpar1, Lpl, Lrch4, Lrp1,
Lrrc14, Lrrc19, Lrrfip2, Lrrk2, Lrsam1, Lsm14a, Lta, Ltf, Ly86, Ly96, Lyn, Lyplal1, Map2k3, Map2k6, Map3k20, Map3k7, Map3k8, Mapk1, Mapk11, Mapk13, Mapk14, Mapk3, Mapk8, Mapkapk2, Mapkapk3,
Marchf5, Mark4, Masp1, Masp2, Matr3, Mavs, Mbl2, Mcu, Mdk, Med1, Mefv, Megf8, Met, Mfhas1, Mif, Mmp12, Mmp2, Mmp8, Mmrn2, Mndal, Mospd2, Msr1, Mstn, Mul1, Myd88,
Myo1f, Nagk, Naglu, Napepld, Nckap1l, Ndel1, Nectin2, Nedd9, Nek7, Nek9, Nfkb1, Nfkbia, Nfkbil1, Nfkbiz, Ninj1, Nkg7, Nlrc3, Nlrc4, Nlrc5, Nlrp10, Nlrp1a, Nlrp1b, Nlrp3, Nlrp6, Nlrx1,
Nmi, Nod1, Nod2, Nono, Nop53, Nploc4, Npy5r, Nr1d1, Nr1h3, Nr1h4, Nrg1, Nrp1, Ntf3, Ntrk3, Nupr1, Oas1a, Oas1c, Oas1d, Oas1e, Oas1f, Oas1h, Oas3, Oasl1, Ogt, Optn,
Or6a2, Osm, Otud4, Otulin, Oxsr1, P2rx4, P2rx7, P2ry12, Park7, Parp1, Parp9, Pcbp2, Pdcd4, Pde5a, Pdgfb, Pdgfd, Pdgfra, Pdgfrb, Pdpk1, Peli1, Peli2, Peli3, Pepd, Perp, Pgc,
Pgf, Phb1, Phb2, Pik3ap1, Pik3c3, Pik3cg, Pik3r1, Pikfyve, Pja2, Pla2g3, Pla2g5, Pla2g7, Plat, Plau, Plcg2, Pld3, Pld4, Plg, Plscr1, Plscr2, Polr3b, Polr3c, Polr3d, Polr3f, Polr3g,
Ppbp, Ppm1f, Ppp2ca, Ppp6c, Ppt1, Pqbp1, Prkca, Prkce, Prkd1, Prkd2, Prkdc, Prmt5, Pspc1, Ptger3, Ptger4, Ptgs2, Ptgs2os, Ptk2, Ptk2b, Ptn, Ptpn11, Ptpn22, Ptpn6, Ptprj, Ptprs,
Pum1, Pum2, Pvr, Pycard, Rab11fip2, Rab13, Rab34, Rab7b, Rac1, Rac2, Raet1e, Ralb, Ranbp2, Rarres2, Rasgrp1, Rasgrp4, Rbm14, Rbm47, Reg3g, Rela, Rftn1, Rictor, Rigi, Riok3, Ripk1,
Ripk2, Ripor2, Rnf115, Rnf125, Rnf135, Rnf144a, Rnf170, Rnf185, Rnf220, Rnf31, Rnf34, Rnf39, Rnf7, Rps19, Rps6ka3, Rsad2, Rtn4, S100a14, S100a8, S100a9, S1pr1, Sarm1, Sash1, Scarf1, Scg2,
Scimp, Sec14l1, Sell, Sema5a, Serpine1, Serpinf2, Setd4, Sfpq, Sh2d1a, Sh2d1b1, Sh2d1b2, Shh, Sin3a, Sirt2, Slamf1, Slamf6, Slc15a2, Slc15a3, Slc15a4, Slc19a1, Slc46a2, Slit2, Smad3, Smad6, Smoc2,
Smpdl3a, Smpdl3b, Smurf1, Smurf2, Snai2, Snca, Snx4, Spi1, Spsb3, Sqstm1, Src, Srebf1, Stap1, Stat3, Stat5a, Stat5b, Steep1, Sting1, Stk24, Stk39, Stmp1, Stx3, Stx4a, Sucnr1, Swap70,
Syk, Tab1, Tac1, Tafa3, Tarbp2, Tasl, Tax1bp1, Tbk1, Tgfb1, Thbs1, Thbs4, Tiam1, Ticam1, Ticam2, Tifa, Tifab, Tirap, Tkfc, Tlr1, Tlr11, Tlr12, Tlr13, Tlr2, Tlr3, Tlr4,
Tlr5, Tlr6, Tlr7, Tlr8, Tlr9, Tmem102, Tmem126a, Tmsb4x, Tnf, Tnfaip3, Tnfrsf11a, Tnfrsf1a, Tnfsf11, Tnfsf14, Tnfsf18, Tnfsf4, Tnip1, Tnip2, Tnip3, Tomm70a, Tpbg, Tradd, Traf1, Traf2, Traf3,
Traf3ip3, Traf6, Trem1, Trem2, Trem3, Treml4, Trex1, Tril, Trim10, Trim11, Trim12c, Trim15, Trim25, Trim3, Trim30a, Trim30c, Trim30d, Trim31, Trim32, Trim41, Trim5, Trim56, Trim6, Trim62, Trim65,
Trim69, Trpv4, Tslp, Tspan6, Ttbk1, Ttc1, Txk, Tyro3, Tyrobp, Ube2k, Ubqln1, Ufd1, Ufl1, Ulbp1, Unc13b, Unc93b1, Usp15, Usp17le, Usp18, Usp27x, Usp29, Usp50, Vamp8, Vav1, Vegfa,
Vegfb, Vegfc, Vegfd, Vtn, Washc4, Wasl, Wdfy1, Wnk1, Wnt5a, Xcl1, Xiap, Xpnpep1, Xrcc5, Xrcc6, Ywhae, Zbp1, Zc3hav1, Zcchc3, Zdhhc1, Zdhhc12, Zdhhc18, Zdhhc3, Zdhhc4, Zdhhc5, Zdhhc9,
Zfp580, Znfx1, Znrf1, Znrf4, Zp3

Set: GOBP_POSITIVE_REGULATION_OF_RESPONSE_TO_EXTERNAL_STIMULUS
positive regulation of response to external stimulus
Exact source: GO:0032103
